Organism: Mus musculus
Source: Rat Genome Database disease ontology annotations
Evidence codes: IDA direct assay; IEP expression pattern; ISO sequence orthology

Genes annotated directly (13):
- Slc19a2 (solute carrier family 19 (thiamine transporter), member 2): ISO from ClinVar PMID:19643445
- Gdf15 (growth differentiation factor 15): ISO from CTD PMID:19036111
- Pus1 (pseudouridine synthase 1): ISO from ClinVar PMID:25741868
- Slc25a38 (solute carrier family 25, member 38): ISO from CTD PMID:19412178
- Tfrc (transferrin receptor): IEP PMID:21326867
- Alad (aminolevulinate, delta-, dehydratase): IDA PMID:5891055
- Glrx5 (glutaredoxin 5): ISO from CTD PMID:18637800
- mt-Co1 (cytochrome c oxidase I, mitochondrial): ISO from ClinVar
- Hspa9 (heat shock protein family A (Hsp70) member 9): ISO from CTD
- Calr (calreticulin): ISO PMID:24325359
- Sod2 (superoxide dismutase 2, mitochondrial): ISO from CTD PMID:16910769
- Abcb7 (ATP-binding cassette, sub-family B member 7): ISO from CTD PMID:16892088; ISO PMID:18398482
- Alas2 (aminolevulinic acid synthase 2, erythroid): ISO from ClinVar PMID:16446107; ISO from CTD PMID:16716198 | susceptibility, ISO PMID:7949148

Further genes annotated to more specific terms (7):
- Arsa (arylsulfatase A)
- Hscb (HscB iron-sulfur cluster co-chaperone)
- Lars2 (leucyl-tRNA synthetase, mitochondrial)
- mt-Atp6 (ATP synthase 6, mitochondrial)
- Slc11a2 (solute carrier family 11 (proton-coupled divalent metal ion transporters), member 2)
- Trnt1 (tRNA nucleotidyl transferase, CCA-adding, 1)
- Yars2 (tyrosyl-tRNA synthetase 2 (mitochondrial))

Disease: sideroblastic anemia
A microcytic anemia where the bone marrow produces ringed sideroblasts rather than healthy red blood cells (erythrocytes).
Identifier: DOID:8955
Synonyms: hypochromic anemia with iron loading; sideroblastic anemias
Parent terms: is a microcytic anemia; is a aplastic anemia; is a Refractory Anemia
Child terms with annotated genes: X-linked sideroblastic anemia with ataxia (1); sideroblastic anemia 1 (1); autosomal recessive pyridoxine-refractory sideroblastic anemia 2 (2); autosomal dominant sideroblastic anemia 4 (1); sideroblastic anemia 5 (1); myopathy, lactic acidosis, and sideroblastic anemia (3); sideroblastic anemia with B-cell immunodeficiency, periodic fevers, and developmental delay (1); autosomal recessive pyridoxine-refractory sideroblastic anemia 3 (1); HYDROPS, LACTIC ACIDOSIS, AND SIDEROBLASTIC ANEMIA (1); Hypochromic Microcytic Anemia with Iron Overload 1 (1); Autosomal Sideroblastic Anemia (1)
